VEGFA-VEGFR2 Pathway
Homo sapiens, Harmonizome dataset Reactome Pathways 2024

Link: https://reactome.org/PathwayBrowser/#/R-HSA-4420097
Set type: pathway
Association: protein-pathway associations from curated pathways
Measurement: association by literature curation

Genes (97):
- PIK3CB (phosphatidylinositol-4,5-bisphosphate 3-kinase catalytic subunit beta)
- CYBB (cytochrome b-245 beta chain)
- SPHK1 (sphingosine kinase 1)
- CYFIP2 (cytoplasmic FMR1 interacting protein 2)
- VAV2 (vav guanine nucleotide exchange factor 2)
- ELMO1 (engulfment and cell motility 1)
- ITPR1 (inositol 1,4,5-trisphosphate receptor type 1)
- VAV1 (vav guanine nucleotide exchange factor 1)
- ITGAV (integrin subunit alpha V)
- CTNNA1 (catenin alpha 1)
- CALM1 (calmodulin 1)
- PRKACB (protein kinase cAMP-activated catalytic subunit beta)
- AHCYL1 (adenosylhomocysteinase like 1)
- NCF2 (neutrophil cytosolic factor 2)
- PDPK1 (3-phosphoinositide dependent protein kinase 1)
- ITPR3 (inositol 1,4,5-trisphosphate receptor type 3)
- WASF2 (WASP family member 2)
- AXL (AXL receptor tyrosine kinase)
- WASF1 (WASP family member 1)
- CAV1 (caveolin 1)
- CRK (CRK proto-oncogene, adaptor protein)
- PAK3 (p21 (RAC1) activated kinase 3)
- PAK2 (p21 (RAC1) activated kinase 2)
- MAPKAPK2 (MAPK activated protein kinase 2)
- ROCK1 (Rho associated coiled-coil containing protein kinase 1)
- PAK1 (p21 (RAC1) activated kinase 1)
- ROCK2 (Rho associated coiled-coil containing protein kinase 2)
- RASA1 (RAS p21 protein activator 1)
- BCAR1 (BCAR1 scaffold protein, Cas family member)
- PIK3R1 (phosphoinositide-3-kinase regulatory subunit 1)
- ITGB3 (integrin subunit beta 3)
- ABI2 (abl interactor 2)
- PRKCD (protein kinase C delta)
- PRKACG (protein kinase cAMP-activated catalytic subunit gamma)
- PTK2 (protein tyrosine kinase 2)
- SRC (SRC proto-oncogene, non-receptor tyrosine kinase)
- MAPKAPK3 (MAPK activated protein kinase 3)
- MAPK11 (mitogen-activated protein kinase 11)
- HRAS (HRas proto-oncogene, GTPase)
- CTNNB1 (catenin beta 1)
- AKT3 (AKT serine/threonine kinase 3)
- ITPR2 (inositol 1,4,5-trisphosphate receptor type 2)
- THEM4 (thioesterase superfamily member 4)
- JUP (junction plakoglobin)
- MTOR (mechanistic target of rapamycin kinase)
- ABI1 (abl interactor 1)
- CTNND1 (catenin delta 1)
- CYBA (cytochrome b-245 alpha chain)
- NCKAP1L (NCK associated protein 1 like)
- MLST8 (MTOR associated protein MLST8)
- SH2D2A (SH2 domain containing 2A)
- SHB (SH2 domain containing adaptor protein B)
- ACTG1 (actin gamma 1)
- NOS3 (nitric oxide synthase 3)
- MAPK13 (mitogen-activated protein kinase 13)
- BAIAP2 (BAR/IMD domain containing adaptor protein 2)
- PRR5 (proline rich 5)
- PTK2B (protein tyrosine kinase 2 beta)
- VEGFA (vascular endothelial growth factor A)
- KRAS (KRas proto-oncogene, GTPase)
- NCF4 (neutrophil cytosolic factor 4)
- PRKACA (protein kinase cAMP-activated catalytic subunit alpha)
- RAC1 (Rac family small GTPase 1)
- ACTB (actin beta)
- HSP90AA1 (heat shock protein 90 alpha family class A member 1)
- PIK3R2 (phosphoinositide-3-kinase regulatory subunit 2)
- AKT1 (AKT serine/threonine kinase 1)
- HSBP1 (heat shock factor binding protein 1)
- CDH5 (cadherin 5)
- NCF1 (neutrophil cytosolic factor 1)
- PLCG1 (phospholipase C gamma 1)
- BRK1 (BRICK1 subunit of SCAR/WAVE actin nucleating complex)
- PXN (paxillin)
- ELMO2 (engulfment and cell motility 2)
- NRAS (NRAS proto-oncogene, GTPase)
- RHOA (ras homolog family member A)
- MAPK12 (mitogen-activated protein kinase 12)
- TRIB3 (tribbles pseudokinase 3)
- PRKCA (protein kinase C alpha)
- AKT2 (AKT serine/threonine kinase 2)
- MAPKAP1 (MAPK associated protein 1)
- DOCK1 (dedicator of cytokinesis 1)
- PRKCB (protein kinase C beta)
- NCK1 (NCK adaptor protein 1)
- VAV3 (vav guanine nucleotide exchange factor 3)
- WASF3 (WASP family member 3)
- NCKAP1 (NCK associated protein 1)
- MAPK14 (mitogen-activated protein kinase 14)
- PRKCZ (protein kinase C zeta)
- FYN (FYN proto-oncogene, Src family tyrosine kinase)
- RICTOR (RPTOR independent companion of MTOR complex 2)
- CYFIP1 (cytoplasmic FMR1 interacting protein 1)
- NCK2 (NCK adaptor protein 2)
- CDC42 (cell division cycle 42)
- SHC2 (SHC adaptor protein 2)
- PIK3CA (phosphatidylinositol-4,5-bisphosphate 3-kinase catalytic subunit alpha)
- KDR (kinase insert domain receptor)
